# mmp28

Organism: Homo sapiens
Source: Harmonizome dataset GeneRIF Biological Term Annotations
Set type: biological term
Association: gene-biological term associations from literature-supported statements describing functions of genes
Measurement: association by literature curation

Genes (15):
- MMP28 (matrix metallopeptidase 28)
- WNT11 (Wnt family member 11)
- MMP7 (matrix metallopeptidase 7)
- AR (androgen receptor)
- MMP2 (matrix metallopeptidase 2)
- GATA3 (GATA binding protein 3)
- GBX2 (gastrulation brain homeobox 2)
- HDAC1 (histone deacetylase 1)
- FLG (filaggrin)
- MMP9 (matrix metallopeptidase 9)
- BCO1 (beta-carotene oxygenase 1)
- SP1 (Sp1 transcription factor)
- STRAP (serine/threonine kinase receptor associated protein)
- ESR2 (estrogen receptor 2)
- KRT16 (keratin 16)
